GO term: FANCM-MHF complex
Species: Gallus gallus
Database: Gene Ontology annotations
Description: A protein complex contains the proteins FANCM and MHF, or their orthologs, plays an essential role in DNA remodeling, protects replication forks, and is conserved in eukaryotes.
Identifier: GO:0071821
Parent terms: is a nuclear protein-containing complex
Aspect: cellular component
Evidence codes: IBA biological aspect of ancestor; IEA electronic annotation

Genes annotated directly (4):
- CENPS (centromere protein S): part of, IEA; IBA
- FAAP24 (Fanconi anemia core complex associated protein 24): part of, IEA
- CENPX (centromere protein X): part of, IBA
- FANCM (Fanconi anemia complementation group M): part of, IEA
